Gene list: abnormal cortical gyration
Species: Homo sapiens
Database: Harmonizome dataset HPO Gene-Disease Associations
Description: An abnormality of the gyri (i.e., the ridges) of the cerebral cortex of the brain. (Human Phenotype Ontology, HP_0002536)
Link: http://compbio.charite.de/hpoweb/showterm?id=HP:0002536
Set type: phenotype
Association: gene-phenotype associations by mapping disease genes to disease phenotypes
Measurement: association by data aggregation

Genes (90):
ACTB, ACTG1, ADGRG1, AKT3, ARHGAP31, ARX, ASPM, ATP6V0A2, ATR, B3GALNT2, B3GNT1, BMPER, CASK, CCBE1, CCND2, CEP152, COL18A1, CPT2, CRPPA, DCHS1, DCX, DOCK6, DYNC1H1, ERCC1, ETFA,
ETFB, ETFDH, FH, FIG4, FKRP, FKTN, FOXG1, FRAS1, FREM2, FTO, GLI2, GPSM2, GRIP1, HSD17B4, HYLS1, IBA57, KIF2A, KIF5C, KIFBP, LAMA2, LARGE1, MECP2, MLYCD, NDE1, NEK1,
NFIX, NSDHL, OCLN, OFD1, PAFAH1B1, PEX1, PEX10, PEX13, PHGDH, PIK3CA, PIK3R2, POMGNT1, POMGNT2, POMK, POMT1, POMT2, RAB18, RAB3GAP2, RECQL4, RELN, RMND1, RNU4ATAC, RTTN, RXYLT1, SF3B4,
SNAP29, SRD5A3, SRPX2, TBC1D20, TUBA1A, TUBA8, TUBB, TUBB2B, TUBB3, TUFM, VIPAS39, VLDLR, VPS33B, VTI1A, WDR62
